ZNF57 (zinc finger protein 57)
Homo sapiens, ChEA3, GTEx co-expression library

Content: the 300 genes whose expression follows the factor's most closely across GTEx samples

Co-expressed genes (300):
LYPD6B, CAMSAP3, IRF6, TUFT1, CERS3, SDR42E1, TLCD3A, ZNF750, ETV3, ELL3, GJB3, ADGRF4, PERP, CTNNBIP1, NECTIN4, EXPH5, SPPL3, RDH12, SACK1B, POF1B, SERPINB5, REEP4, TGM5, PHLDB3, DEGS2,
BNIPL, TRIM29, DSP, SDR9C7, TINCR, IL20RB, SACK1C, NIPAL4, PKP1, DSC3, KLC3, ADGRF2P, KRT80, PLA2G4F, ABCA12, NIPAL1, JUP, SBSN, HS3ST6, KLF5, KLK11, LIPM, WFDC5, RAPGEFL1, COL17A1,
ACER1, DMKN, TET3, CAPNS2, SACK1F, KRTDAP, TFAP2A, AADACL2, ZNF440, RDH13, OVOL1-AS1, TP63, IL20RA, POU2F3, TOP6BL, SACK1G, EFNA3, KRT10, IL17RE, FOXN1, CLEC2A, LY6G6C, TMEM254, KLF4, BPIFC,
CWH43, CLDN1, GJB5, CDC42BPG, ALOXE3, THEM5, TMEM45A, EPHB3, KRT1, VAV3, SLC10A6, GATA3, SLC39A2, GJB4, SPTSSB, HOPX, SERPINA12, NKPD1, PKP3, DSG1, IFFO2, RNF39, ESRP1, RNF227, SERPINB7,
DSC1, ALOX12B, DEGS1, IPPK, KCNK7, TRIM35, GPR87, PARD6G, EPHX3, CSNK2A2, PGLYRP3, OVOL1, INAVA, SDC1, LINC00640, IL36R, LGALSL, LGALS7, LIPK, DAPL1, BICD2, TNS4, TMPRSS13, ACVR2A, EDDM13,
PSAPL1, CBLC, ANKRD35, KLK7, GRHL2, ELOVL4, HR, EFNA4, MYCL, C3orf52, CASP14, KLK5, ARHGEF5, CYP4F22, DLX5, PPP1R13L, OVOL2, LAMB4, GAN, PGAP2, LAD1, GGT6, CARD14, CDHR1, XKRX,
LINC02247, LINC00592, CCDC120, TFAP2C, STK24, CDCA4, BLMH, UNC93A, PLA2G4E, ACVR1B, LINC01343, GLTP, HMGCR, IL36RN, LYPD3, CHMP4C, PLEKHN1, DCST2, SLC35F2, ZDHHC3, CENPP, LYPD5, KLRF2, EVPL, DNMBP,
IL18, SPTLC3, DLX3, CSNK2B, LINC01805, ATP6V1C2, CASZ1, IDE, ALDH3B2, RAB38, KDF1, KPLCE, RORA, MLIP-IT1, ACAD9, AHNAK2, HOXC13-AS, CXADR, IL37, LRP4-AS1, FARP2, ZNF273, SULT2B1, RPS6KB2, C6orf132,
MST1R, LINC01254, KPRP, PGLYRP4, TYSND1, STARD5, CYP2R1, CALML5, LINC02560, CD1A, GSDMA, IGFL3, C19orf33, ZDHHC5, LORICRIN, SDR16C5, TMEM79, MICAL2, ZBTB7B, RAB25, KRT14, BRD1, DCST1, CDSN, GPC2,
FLG, MAPK13, LRIT2, SP6, OTUB2, KRT77, FLG2, IL36B, EIF6, ASPRV1, KLF3, NDFIP2, GRHL1, SERPINB12, F2RL1, SYT8, KRT10-AS1, ARL4A, IGFL2, WNT3, HNRNPA1P33, CRB3, SGPL1, RAB40C, SLURP1,
WNT4, STAP2, RHOV, NCCRP1, SERPINB8, GPRIN2, TRPM1, RAB11A, PTK6, MBTD1, SLC61A1, KRT23, PLA2G3, SACK1C-AS1, SIK1, WNT7B, SPINT1, C2CD4D, IRX3, RARG, ARHGEF35, KLK8, CPA4, IGSF3, COL7A1,
RCC2, CD207, MFSD2A, CDX4, TMPRSS7, RASSF10, SCEL, SGPP2, LCE2B, DHX32, BAIAP2, NLRP10, BTBD16, ARHGEF19, PNPLA1, IRX4, LINC00511, CARD18, SLC46A2, SMAD5-AS1, FAM110A, TMEM134, CCDC137, MLANA, WNT16
